ganglionic eminence marginal zone
Mus musculus, Alliance of Genome Resources curated wild-type expression

Identifier: EMAPA:38296
Parent terms: part of ganglionic eminence
Child terms with annotated genes: caudal ganglionic eminence marginal zone (11); lateral ganglionic eminence marginal zone (12); medial ganglionic eminence marginal zone (9)
Aspect: anatomical structure

Genes expressed here (3):
- Phf21b (PHD finger protein 21B): (TS22, RNA in situ) PMID:42000103
- Zfp7 (zinc finger protein 7): (TS22, RNA in situ) PMID:42000103
- Zfp57 (zinc finger protein 57): (TS22, RNA in situ) PMID:42000103

Further genes annotated to more specific terms (15):
Aldh1a3, Ccnd2, Cxcl14, Dcx, Ebf1, Flrt2, Ina, Mapt, Mllt11, Mpped2, Nrp2, Stmn2, Tubb3, Zfhx3, Zfp503
